Organism: Caenorhabditis elegans
Source: Gene Ontology annotations
Aspect: biological process
Evidence codes: IEA electronic annotation

Genes annotated directly: involved in, IEA (4):
- rab-21 (Ras-related protein Rab-21)
- rab-33 (Ras-related protein Rab-33)
- rab-35 (Ras-related protein Rab-35)
- rab-39 (Ras-related protein rab-39)

GO term: Rab protein signal transduction
An intracellular signaling cassette in which a small monomeric GTPase of the Rab subfamily relays a signal.
Identifier: GO:0032482
Parent terms: is a small GTPase-mediated signal transduction
